calcium ion transmembrane transport (GO:0070588)
Danio rerio, FishEnrichr library GO Biological Process 2018

Set type: genes annotated to a Gene Ontology biological process

Genes (32):
si:ch73-335m24, slc24a4a, cax1, trpc4b, slc24a5, cax2, micu1, atp2a2a, atp2a1l, slc24a3, mcur1, trpc7a, atp2a1, trpc2a, slc24a1, trpc6a, trpc2b, trpc3, letm1, si:dkey-28b4, smdt1b, trpc4a, trpc5a, trpc6b, LOC571043,
atp2a2b, atp2c1, tmco1, atp2a3, slc24a2b, trpc1, slc24a4b
